NCIH1666
Homo sapiens, Harmonizome dataset CCLE Cell Line Gene CNV Profiles

disease: adenocarcinoma; bronchoalveolar carcinoma (lung primary) (Cell Line Ontology, CLO_0008009)

Set type: cell line
Association: gene-cell line associations by copy number variation of gene across cell lines
Measurement: copy number variation by microarray

High copy number (194):
MPP2, PAQR3, CLK4, ZNF454, ZNF354A, AACSP1, GRM6, ZFP2, ZNF879, ZNF354C, BMP2K, LOC100130264, ZNF354B, SCP2D1-AS1, SCP2D1, LOC100270804, LINC00652, RUFY1, HNRNPH1, DZANK1, MIR3192, LINC00851, RBBP9, POLR3F, SEC23B,
SMIM26, DTD1, ENTPD6, CANX, MAML1, COL23A1, PYGB, SLC24A3, GPCPD1, LTC4S, SQSTM1, MIR1229, MGAT4B, MRNIP, MGME1, OVOL2, SNX5, SNORD17, KAT14, PET117, CHGB, TRMT6, LRRN4, SHLD1, FERMT1,
CRLS1, MCM8, BMP2, TBC1D9B, GGTLC1, ADAMTS2, VSX1, SYNDIG1, LOC284798, ACSS1, CST7, NCOR1P1, FLJ33581, APMAP, FLRT3, NDUFAF5, SPATA31J1, KIZ, CST2, HEIH, LINC00847, MGAT1, ZFP62, OR2Y1, CST1,
ESF1, NANP, BANF2, ABHD12, ISM1, ISM1-AS1, NKX2-4, BFSP1, SPTLC3, MACROD2-AS1, INSM1, RALGAPA2, BTBD3, RNF130, RASGEF1C, MIR340, MAPK9, CST5, GFPT2, MIR663A, MIR663AHG, HAO1, TMX4, FAM182B, SEL1L2,
SCGB3A1, FLT4, CNOT6, ZNF337, JAG1, XRN2, MKKS, SNAP25, LAMP5, SLX4IP, DSTN, RRBP1, FRAS1, NKX2-2, TASP1, PCSK2, ZNF133, BTNL8, CST9L, CFAP61, NINL, CST4, CST9, CST3, CBY3,
CSTL1, CST13P, CST11, PAX1, LOC339593, ANKEF1, SNAP25-AS1, PAK5, LINC01432, NAPB, GZF1, NXT1, LINC00656, TRIM52, MIR4638, TRIM41, SNORD96A, SNORD95, RACK1, BTNL9, KIF16B, THBD, SSTR4, RPS6KA2, OTOR,
SNRPB2, CST8, CD93, BTNL3, LOC284788, LINC00261, FOXA2, TRIM7, OR2V2, OR2V1, GINS1, NCAM2, TMPRSS15, NHLRC3, PARD3B, PROSER1, STOML3, CHODL, FREM2, LHFPL6, PRMT2, LOC100134868, MIR4305, COG6, LINC00548,
LINC00332, FAM182A, PLCB1, LINC00598, S100B, PLCB4, DIP2A, LIPI, NRIP1, ANKRD20A11P, HSPA13, SAMSN1, SAMSN1-AS1, LOC388813, ABCC13, ANKRD30BP2, RBM11, HUNK, TRIM64

Low copy number (129):
- PDE8A (phosphodiesterase 8A)
- GPRC5A (G protein-coupled receptor class C group 5 member A)
- PRELID3A (PRELI domain containing 3A)
- MGARP (mitochondria localized glutamic acid rich protein)
- NDUFC1 (NADH:ubiquinone oxidoreductase subunit C1)
- ABRACL (ABRA C-terminal like)
- REPS1 (RALBP1 associated Eps domain containing 1)
- MON1B (MON1 vesicular trafficking associated B)
- CLEC3A (C-type lectin domain family 3 member A)
- MIR4719 (microRNA 4719)
- MIR614 (microRNA 614)
- LOC100506314
- GPRC5D (G protein-coupled receptor class C group 5 member D)
- MAF (MAF bZIP transcription factor)
- PLBD1 (phospholipase B domain containing 1)
- LOC100128176
- PRB3 (proline rich protein BstNI subfamily 3)
- PRB4 (proline rich protein BstNI subfamily 4)
- HECA (HECA ribonucleoprotein granule regulator)
- DDX47 (DEAD-box helicase 47)
- RPL13AP20 (ribosomal protein L13a pseudogene 20)
- SLC39A14 (solute carrier family 39 member 14)
- MANSC1 (MANSC domain containing 1)
- LOH12CR2 (loss of heterozygosity on chromosome 12, region 2)
- ECT2L (epithelial cell transforming 2 like)
- NUDT7 (nudix hydrolase 7)
- UNC5CL (unc-5 family C-terminal like)
- SYCE1L (synaptonemal complex central element protein 1 like)
- ATF7IP (activating transcription factor 7 interacting protein)
- TXLNB (taxilin beta)
- PWRN1 (Prader-Willi region non-protein coding RNA 1)
- ZSWIM5 (zinc finger SWIM-type containing 5)
- ZC3H12D (zinc finger CCCH-type containing 12D)
- SUMO4 (small ubiquitin like modifier 4)
- VAT1L (vesicle amine transport 1 like)
- NPSR1-AS1 (NPSR1 antisense RNA 1)
- LINC01252 (long independently transcribed non-coding RNA 1252)
- TAB2 (TGF-beta activated kinase 1 (MAP3K7) binding protein 2)
- LRP6 (LDL receptor related protein 6)
- ZC2HC1B (zinc finger C2HC-type containing 1B)
- EMP1 (epithelial membrane protein 1)
- LINC01559 (long independently transcribed non-coding RNA 1559)
- MIR613 (microRNA 613)
- CREBL2 (cAMP responsive element binding protein like 2)
- CDKN1B (cyclin dependent kinase inhibitor 1B)
- GPR19 (G protein-coupled receptor 19)
- SMIM15 (small integral membrane protein 15)
- CHRFAM7A (CHRNA7 (exons 5-10) and FAM7A (exons A-E) fusion)
- HTR7P1 (5-hydroxytryptamine receptor 7 pseudogene 1)
- IRF8 (interferon regulatory factor 8)
- FREM3 (FRAS1 related extracellular matrix 3)
- DUSP16 (dual specificity phosphatase 16)
- ADAMTS18 (ADAM metallopeptidase with thrombospondin type 1 motif 18)
- PLAGL1 (PLAG1 like zinc finger 1)
- HEBP1 (heme binding protein 1)
- FAM234B (family with sequence similarity 234 member B)
- GSG1 (germ cell associated 1)
- FBXO30 (F-box protein 30)
- PRB1 (proline rich protein BstNI subfamily 1)
- APOLD1 (apolipoprotein L domain containing 1)
- UST (uronyl 2-sulfotransferase)
- TLCD4-RWDD3 (TLCD4-RWDD3 readthrough)
- LOC100507557
- DEPDC1B (DEP domain containing 1B)
- KLHL32 (kelch like family member 32)
- CNTNAP4 (contactin associated protein family member 4)
- ERCC8 (ERCC excision repair 8, CSA ubiquitin ligase complex subunit)
- ELOVL7 (ELOVL fatty acid elongase 7)
- LOC642423
- PEMT (phosphatidylethanolamine N-methyltransferase)
- BCL2L14 (BCL2 like 14)
- LINC00347 (long independently transcribed non-coding RNA 347)
- LINC00381 (long intergenic non-protein coding RNA 381)
- NADK (NAD kinase)
- NDUFAF2 (NADH:ubiquinone oxidoreductase complex assembly factor 2)
- HLA-DRB6 (major histocompatibility complex, class II, DR beta 6 (pseudogene))
- PART1 (prostate androgen-regulated transcript 1)
- FOXO1 (forkhead box O1)
- CDK2AP1 (cyclin dependent kinase 2 associated protein 1)
- MTRFR (mitochondrial translation release factor in rescue)
- OGFOD2 (2-oxoglutarate and iron dependent oxygenase domain containing 2)
- ARL6IP4 (ARF like GTPase 6 interacting protein 4)
- MIR4304 (microRNA 4304)
- DIS3 (DIS3 exosome endoribonuclease and 3'-5' exoribonuclease)
- BORA (BORA aurora kinase A activator)
- MPHOSPH9 (M-phase phosphoprotein 9)
- PITPNM2 (phosphatidylinositol transfer protein membrane associated 2)
- LOC100507091
- BORCS5 (BLOC-1 related complex subunit 5)
- CNTNAP3 (contactin associated protein family member 3)
- GRIN2B (glutamate ionotropic receptor NMDA type subunit 2B)
- MZT1 (mitotic spindle organizing protein 1)
- PIBF1 (progesterone immunomodulatory binding factor 1)
- KLF5 (KLF transcription factor 5)
- SIRPB1 (signal regulatory protein beta 1)
- SBNO1 (strawberry notch homolog 1)
- ABCB9 (ATP binding cassette subfamily B member 9)
- VPS37B (VPS37B subunit of ESCRT-I)
- OR2T34 (olfactory receptor family 2 subfamily T member 34)
- LINC00550 (long independently transcribed non-coding RNA 550)
- ATXN8OS (ATXN8 opposite strand lncRNA)
- LINC00348 (long independently transcribed non-coding RNA 348)
- DACH1 (dachshund family transcription factor 1)
- ETV6 (ETS variant transcription factor 6)
- DISP1 (dispatched RND transporter family member 1)
- LINC02249 (long independently transcribed non-coding RNA 2249)
- ACSL1 (acyl-CoA synthetase long chain family member 1)
- THSD7B (thrombospondin type 1 domain containing 7B)
- SLC14A2 (solute carrier family 14 member 2)
- KLHL1 (kelch like family member 1)
- CHRNA7 (cholinergic receptor nicotinic alpha 7 subunit)
- FEM1A (fem-1 homolog A)
- LRRC37A4P (leucine rich repeat containing 37 member A4, pseudogene)
- NAA15 (N-alpha-acetyltransferase 15, NatA auxiliary subunit)
- PCDHA11 (protocadherin alpha 11)
- TTC41P (tetratricopeptide repeat domain 41, pseudogene)
- DDX3Y (DEAD-box helicase 3 Y-linked)
- CDK11B (cyclin dependent kinase 11B)
- CDK11A (cyclin dependent kinase 11A)
- LOC649330
- HNRNPCL1 (heterogeneous nuclear ribonucleoprotein C like 1)
- SLC35E2A (solute carrier family 35 member E2A (pseudogene))
- SNTG2 (syntrophin gamma 2)
- PRB2 (proline rich protein BstNI subfamily 2)
- PRAMEF2 (PRAME family member 2)
- ASIC2 (acid sensing ion channel subunit 2)
- RFC5 (replication factor C subunit 5)
- PCDHA10 (protocadherin alpha 10)
- KLF12 (KLF transcription factor 12)
